# adrenal gland (part 2 of 2)

Organism: Homo sapiens
Source: Harmonizome dataset HPA Tissue Protein Expression Profiles
Set type: tissue
Association: protein-tissue associations by differential expression of protein across tissues
Measurement: protein expression by immunohistochemistry

Either of a pair of complex endocrine organs near the anterior medial border of the kidney consisting of a mesodermal cortex that produces glucocorticoid, mineralocorticoid, and androgenic hormones and an ectodermal medulla that produces epinephrine and norepinephrine. (BRENDA Tissue and Enzyme Source Ontology, BTO_0000047)

High expression, continued:
CD1B, ZBTB37, STARD8, PBX1, TIMMDC1, TRAF3, NBAS, PPIP5K2, RCOR2, NEU4, PCDHA5, SAMD3, PPME1, HERC5, LIN52, ERICH2, PCBD1, KCNK6, TMEM69, MMP26, DMAC2, PHEX, SKA3, MMUT, ATP8B1,
BOLA1, WDR83, SPICE1, RNF133, DPYSL4, PKD2L2, EML2, ZYX, PSAT1, GOSR1, SPRYD4, ASS1, APRT, LINGO3, ATN1, LRP12, IL36RN, NEU1, CEP41, CFDP1, HIKESHI, BAIAP3, B9D1, RNF144A, IFNGR1,
ACSF2, AMD1, ST3GAL3, SPNS1, PRSS33, RNF207, PALMD, LIN54, AREG, PRDM12, MICALL1, LCLAT1, E2F1, TOR1AIP2, OSBP, PRR13, TSR1, SETD1B, FCRLA, EXOC7, TELO2, STK26, ZNF346, RAB2A, CPM,
RCC1, SIRPD, ZNF777, NDST4, ADAM9, CDKN1A, PLEK2, LGI1, ZNF550, BUB3, RMND1, CAPN11, CYP51A1, PRAME, CDH22, VTCN1, CCT4, KLHL8, KLHL38, CILP, IFT122, EFHC1, PGBD2, SRD5A3, EIF4H,
SYNE1, CEP350, TBK1, FCGR2B, PRXL2B, TNFRSF1B, BBS1, MASP1, NFS1, HECW1, COA1, PXDN, ARHGAP6, GHDC, ATXN2, FEM1C, AMZ2, CASP5, SH3TC2, LMO2, EAF2, ZCCHC2, DNAJB7, NT5E, TNFSF14,
CAND1, RAB25, AJUBA, ARK2C, ZNF236, LRRC75B, C5orf52, RWDD2B, NEDD4, CAPN2, RNASEL, ESYT2, ZNF507, POFUT4, TRIM15, TMEM71, ZNF653, GDI2, TMEM187, ZNF420, TP53AIP1, DUSP22, AGMO, ZNF532, APBB1,
KYAT3, MGAT1, MGAT3, POLR3K, CLPP, SUGCT, TMEM150A, RGL2, DZIP3, PIP5K1A, MIEN1, ZNF266, LDLRAD1, PRDM14, ECH1, ATOSA, UACA, RSPO1, FKBP6, CNIH2, FHOD3, SNX4, NOP58, GAN, SYT14,
SIL1, INSRR, PPDPFL, CCNB2, RNF26, PLCD4, SUPT7L, TSPYL4, KRTAP8-1, ANGEL2, BUD23, SNX19, CASP10, GRIN2D, LTA4H, RAB14, ZKSCAN8, MON1B, B3GNT5, LUM, IFNLR1, FAM114A2, SPC24, ZCWPW2, GLRX5,
SPACDR, MAPK1IP1L, MAT2B, C15orf32, RBM11, LIPT1, PEX26, CEACAM4, LAGE3, PSMA4, DEFB108B, DPM1, CPN1, RNF150, FN3KRP, NFKBIL1, SLC35B4, ZFP30, TEKT2, COA6, RERG, MYO1H, PHRF1, FAM216A, JPH3,
PPM1E, ARHGAP29, PGAM1, PGAM4, IZUMO3, PTPRN2, PJA1, TMCO6, CHCHD4, KAT6A, IMMP1L, CTNND2, HPS6, XPOT, MAN2B1, WRAP73, SLC35B3, DEPDC1, TADA1, MAGEB17, UQCRH, MVK, DCHS1, GSDMA, CYGB,
HGSNAT, MIER1, CTSA, CAPN13, FGD1, MARCO, ATP7A, PSMG3, TMEM64, MRPS6, HCFC2, MIF, LOC101926966, YOD1, ALG13, NCEH1, SDHA, DGKQ, TSPY8, TSPY2, TSPY1, TSPY4, TSPY3, TSPY10, IL4R,
ZNF827, IARS2, KCNJ13, CATSPERG, ATP4A, HINT2, ARPC1A, PRSS37, VASN, VAV1, A1CF, LRRTM1, HRH1, CCP110, FSTL1, PCNA, CLRN2, SLCO4C1, PCCB, NUDCD1, TSEN2, GLG1, RABGGTA, CPT1C, COG1,
ANO1, MTMR14, LOC399716, SFSWAP, CAMKK1, BSCL2, CAPN5, CYRIB, DNASE2, SMPD4, MVB12B, CYP4B1, DPF2, AP4S1, SDHB, MNMIP1, TMEM86A, PDZRN4, CXCL12, TRANK1, SERAC1, SLC25A25, PSMD5, CHRM3, PRSS40A,
EIF6, DDX53, CKAP5, MIEF1, TAF4, ARHGAP18, EIF4EBP2, NCBP1, TYW3, DNAJC24, DNAH8, TMEM184B, NANOS1, MTFR1L, ACOXL, LHFPL4, CDON, MCAT, INTS6, ANKRD42, HIC1, NDUFAF3, PTDSS2, PSMD7, GPSM2,
C6orf15, RASA3, SALL4, ZFP90, ST3GAL4, CDC25C, LZIC, C6orf120, GALNT5, PPAT, NFRKB, IL1RAPL1, POFUT2, ZNF579, PRDX2, KLHDC3, PHF19, FAM149B1, IL22RA2, ENAH, FHIP1B, RASA2, CLVS1, AGPAT2, KRTAP23-1,
PDAP1, ATP11AUN, SLIRP, MTG2, ZBTB7B, FREM2, RPF1, NTRK3, SPATA2L, RINL, RBPJL, PRKAB1, DRC4, IFFO2, PHF12, PSMD6, LINC02907, KDM1A, LDHAL6A, ADPRH, FNDC4, CCT6A, ESD, VAC14, HOXB7,
MORN1, AQP8, IDH3A, RTCA, NR1H3, RNF217, RNF14, SYT13, CTSV, ECSIT, BLTP3A, SSC4D, PRDM2, PARP2, SLC31A1, IBA57, EPB41L3, NAMPT, LINC02693, ETF1, LDB3, NOMO2, GLT8D1, CDHR1, LMF2,
TCEAL8, GTF2IRD1, ANKRD22, PIGH, OSBP2, ZNF34, ZBTB49, RIPOR2, PRODH, ODF1, PIK3CA, YPEL4, TDRD7, ANKRD23, ZNF200, ELP5, CST8, MIA2, LRATD2, PGGT1B, PLK1, POMZP3, PSMG1, COXFA4L3, WDR7,
FGF9, C1QB, HACD3, ZNF318, LGSN, RGS22, LRRC2, TMEM215, CRISPLD2, HMX2, GFI1B, PTGDR2, UST, MED1, GPR156, FEM1A, SERPINB2, BAK1, FKBPL, NOMO3, IPPK, CAPN8, MATCAP1, ZNF596, PCBD2,
LAMA1, JAML, PRR9, PTPRT, RBFOX1, NPY, ARAP3, KCNG4, SORCS1, GATD3, UBA1, TRAF3IP3, CD274, PTH1R, CDV3, BPHL, NIM1K, HSPBP1, LIF, TYW1, DERL3, TRIM6, PSMB5, CRBN, STARD5,
SERPINA10, MEGF8, FHIP2B, FAS, ESRP2, KIF2A, DOK1, YPEL1, YPEL3, YPEL2, FAM153A, FAM153B, BICD2, FBXO44, HSPA12A, ASIC3, B4GALT2, SMIM3, SYTL2, REV3L, HEXD, HLX, RAB41, KLC4, ARL10,
SPIN4, SDHAF4, NHLRC3, ATP1A1, EPHA1, LRGUK, DIO2, SLC10A6, BDH1, NAT1, STRAP, TESK2, STAMBP, TMEM123, UBXN6, MAPK12, B3GLCT, TMEM41A, STK33, PLXNB2, GIGYF1, CCNT1, RPL4, FAM221A, METTL27,
FCAR, SPATA20, HOXC5, PCBP1, C16orf54, NCKAP5, LEPR, SIAE, NKPD1, SLC26A10P, DAND5, SRR, MPP3, EDC3, SF3B4, ZNF526, MPP1, ZFP14, NDUFA2, SORD, OSTM1, MAPK9, SLC5A12, ZNF341, PDK2,
AGA, ABHD14A, ADAMTS9, HOXA11, DRC7, CALN1, CCDC126, ABHD17A, ZNF649, MARK1, CSTF1, TRPV2, ABCG8, KLHL18, BABAM2, LINC02692, DRG2, HEPN1, IDO1, MMAA, IDH3G, PPP1CA, IFT25, RNF111, STUB1,
HLA-E, PTPN14, COMMD10, IRX1, FAM135B, LOC101926921, PRY, PRY2, KRTAP22-1, SNX10, ADAT2, TLR3, ZNF345, NUP133, CCNG1, THEMIS, TMEM125, COX11, SLK, CYP7B1, ZNF282, ZNF84, SIGLEC7, EIF3L, BPIFB6,
UBAC2, ALAS2, ALK, STXBP5, GPR132, AMDHD1, ADRM1, KXD1, TTC36, NIT1, AANAT, COQ7, MIR3620, GREB1, SGK2, CFC1, GPC6, EFNB2, RNF20, CRIP3, AJAP1, PPA1, NT5M, SPAG16, POP7,
ARHGEF17, PSMC3IP, RBM23, ZBTB7C, ITGA9, BMP3, PSMC6, PGM5, LGI4, METRNL, KCTD7, LAMP5, ZPR1, KCNMB3, SS18L1, DHX36, ERAP2, UBE2M, EREG, OVCH1, ADAM12, LOC102723386, EXOC3L2, BBS5, SRCAP,
ADAMTS4, SLC25A33, FAM20C, LOC102724705, GLT8D2, CCDC68, TBX19, TSNAX, ITPKA, GPR50, SLC39A8, NR3C2, AGK, SLC39A3, ZSCAN22, PRADC1, APOBEC2, TRPV1, SHPK, PFN4, UQCC3, POM121L2, NRG2, RSL24D1, SON,
PDCL2, AXIN2, FHL2, PZP, ARL8A, CDH6, TSSK3, MRPL50, SLC16A9, OR10Q1, TRIM58, OAT, TENM1, TRO, LCORL, EIF2B3, SLC6A15, GSC2, NT5DC4, POU6F2, GLRX2, ZNF662, COG7, SLC24A3, PITPNC1,
QSOX2, CDRT4, NUBPL, TFRC, VIT, AASDH, MYO5C, ADAM8, CECR2, AGPS, USH1G, RDH13, SLFN5, PON2, TSR2, HGS, PPP1R15B, SERPINB6, COBLL1, MRPL53, AOC3, NRDE2, MYOM3, AFP, TIMP3,
DRAM2, EIF5, ARHGAP22, SLFN11, HDDC2, TSEN54, EVX2, ZNF667, HDHD5, OR10K2, OR10K1, PROSER2, COX6A1, ADAMTS19, MCHR1, HEXB, FBXO43, NSUN7, STK11IP, STEAP1, DIRAS1, SLC30A9, GK, GK2, C10orf67,
GLRA2, SLC35G2, DRC11, CPLANE2, EML4, DEAF1, TMEM41B, SLC4A1AP, AGTR2, SLC35H1, NT5C1B, NT5C1B-RDH14, PDPR, PAPOLG, ZNF688, TIMM8A, CACNA2D2, PALS2, SERINC5, SNRNP25, MS4A6A, KCNJ10, SEC14L1, FZD10, PTPRN,
NCOA5, PMM1, C2CD2L, CDK4, KLRC3, SPIDR, ADAT1, CBLL2, CCDC87, BORCS8-MEF2B, ATP13A2, PPP2R3C, TNFAIP3, PCDHGA8, PCDHGA2, PCDHGA3, PCDHGA6, PCDHGA7, PCDHGA4, PCDHGA5, PCDHGB2, PCDHGB1, PCDHGB7, PCDHGB6, PCDHGB4,
PCDHGA11, PCDHGA12, PCDHGA10, PCDHGC3, PCDHGC4, PCDHGC5, PCDHGA9, CHODL, THRSP, ACADL, NRROS, TIGD6, ZFAND1, RPP30, SLITRK3, CLPSL2, HAO1, TRIM23, RAB3GAP1, PYDC2, TMEM17, FANK1, MBD3, ATP5PO, KIAA0753,
SYT4, TBCA, CRYZL1, POC1B, UNC5B, SDHAF2, HID1, AQP11, HEBP1, TRIR, LIPI, ANKS4B, KRR1, ST6GALNAC6, CTSZ, ADAMTS10, CATSPERB, SMC1A, RALB, MAOB, ZHX3, STX2, NIPSNAP1, POLR1D, PC,
RAB12, NEBL, PPWD1, TGFBRAP1, NUDT19, SATB1, ADAMTSL5, LOC100507670, PPP1R9A, EIF5A, ANKS6, DUSP10, APOL5, DHRS7, RAE1, ANKRD30B, PLD1, ITGA2, KIAA1755, HIGD1A, SP9, PCDHB7, BBS9, IL17RD, HSPA8,
UBA3, MAN2C1, NR2E1, ZNF322, MAS1L, MAP3K11, TMED2, CILP2, NDUFA13, TST, TIGD3, EHF, ZNF609, FCMR, TMTC1, PIK3C2A, CDKN2C, RAB11FIP3, ETFBKMT, APBB2, PLP1, MTNAP1, FAM9B, PIGN, MRPS28,
FAM180B, CELF3, RNF220, CNNM3, LRRN4, MBOAT7, PIH1D1, LPCAT4, NLN, CTTNBP2NL, MRPS7, CCN5, SAMD13, SZRD1, RAB20, NEXN, IFITM5, GPR137C, CERKL, KIF24, ACSS3, NHLH1, LINC01565, KRT38, SH2D5,
B3GNT9, SYMPK, GLS2, NDUFA5, TIMM44, DSCC1, ZNF394, GNAI3, SLAMF9, SAYSD1, NUP43, PCNT, RHOBTB3, ELSPBP1, MRAS, LONP1, FAM89B, SYPL2, CD300E, CTAGE6, TMX4, ANXA5, DNA2, LRRN3, EFL1,
MTA3, GPX3, PCSK5, SLC25A21, BTN2A2, ZSCAN5A, AKNAD1, HCRT, ATP8B4, ZNF70, LHX6, RNF175, ADIPOR2, AASS, DCAF4L2, ZNF592, SYT17, ACADS, NCKAP5L, PLOD2, TRIM4, L3MBTL3, RPP25L, ALDH1B1, POLR3A,
PARVA, COPA, TIPRL, SURF6, ZNHIT1, REPIN1, DPY19L1, MRPS17, RGS17, RPS6KA3, WSCD1, CHCHD2, CREB3L2, GRWD1, SPDYC, ZNF324, PI4KA, MEGF10, C4orf36, UBASH3B, SLN, MAPK1, QPCTL, C18orf32, U2AF2,
GTPBP6, ROCK2, ADAM32, MARVELD2, CFAP90, SERINC2, CRISP2, BAX, ZNF530, UQCRQ, NARS2, GLI4, FHIT, C1QTNF9, C1QTNF9B, SAMHD1, ACTMAP, ERG28, AKT2, TANC2, RICTOR, ORAI3, FOXRED2, ADRA1A, RPRML,
MPL, LYSMD4, STK38L, ERMAP, AFF3, IL36R, CCDC117, TAGAP, ANAPC16, OTOF, MRPL35, GBP2, SLC11A2, RTP2, PIPOX, ZNF155, FADS2, L3HYPDH, RAB21, TMEM39B, ANKRD13B, GPR137, AGO2, CLEC18A, CLEC18C,
ADAMTS6, PPP1R11, ZNF710, KANSL1L, MICALL2, ATRX, CBLL1, AKAP7, USP9X, PRKAA2, FDPS, RRM2B, SH3BP2, SUSD3, EMX1, CLIP1, HAPLN4, TRADD, TMEM176A, MTHFD2L, EGR4, TRUB1, OBSCN, SPATA31F1, CTAGE15,
USP21, FLVCR2, POU3F4, CD163L1, CBR1, NAGLU, KCNA6, DNAJC22, NUDT17, KIF18B, SEZ6L2, VAPA, GCNT2, FXR2, PPIE, MYG1, PPP1R16A, ITIH5, LRRC39, FOXN4, ZNF37A, MDM4, HTR1A, RPS4Y1, RPS4X,
CCDC160, PPARD, ZBTB3, ZSCAN12, ALDH6A1, HCCS, AKAP8L, C10orf120, DMTF1, TMTC2, OR52E2, CHKA, FAM178B, FXYD7, VAPB, TM4SF5, CRYBG3, PDZRN3, PLPPR4, CCDC140, PRR7, RLIM, TTI1, ADD2, SERINC4,
CCDC102A, TTLL12, LRP5, BUB1B, KMT5B, IL17RA, OAZ2, TMX2, TASP1, JOSD1, RTRAF, NSUN5, TIMD4, APPL2, AP1G2, RWDD2A, PSPN, TMEM165, CYB5R2, UTP18, RLF, POLR3H, DCSTAMP, DCAF11, PRR25,
PTTG1IP, DDIAS, GNPTG, STXBP3, SMURF1, ANGEL1, VDAC2, CUL7, ZNF428, ZNF615, ARRDC4, PRRT3, INTS11, PAM, UBR3, RBMS2, AP1S1, CILK1, FBXO33, UBE2C, ILRUN, NUDT10, NUDT11, NUDT3, KANSL2,
TCF25, CYB561, ANKRD34C, NCK1, ZC3HC1, EFNA3, FRMD3, GTF2H1, TPP1, C1orf185, RTP4, GPR3, SLC6A8, FCHSD1, ACAT1, SAXO4, ACCSL, TRIM68, PATL1, HDDC3, DMAC2L, SYT8, KIAA1191, ZBTB20, TMEM266,
ADGRF4, CHPT1, EIF2S2, CRH, ANO10, AKR1C3, LYG1, SSC5D, HIGD1B, MTMR11, CIMIP2B, SALL1, ADAM7, HK2, HSPE1-MOB4, IP6K3, DHX38, SMIM24, NAV1, SAMD4A, AGFG2, RAPGEF5, PDCD7, FIS1, OXSM,
TSEN15, GGACT, SLC25A20, KDELR3, CYP2R1, C7orf25, SEPTIN4, GABBR1, VPS28, LIPT2, CHCHD6, RASD2, WDR72, DDO, MTCH2, GFRA2, SCCPDH, C21orf140, HIF3A, FIBP, OR1S1, OR1S2, HIF1AN, RPL38, TDRD9,
S100Z, DRC12, BTN3A3, CFAP119, GTF2F2, CCDC134, THEM6, TOGARAM1, FNDC3B, RANBP2, TSPAN33, CBR3, SLC25A17, PLEKHH3, PPP1R3C, ITGA11, HEMK1, PEX14, FRRS1, ATP5PD, SLC38A7, HOXA5, FAM162A, FLII, DKK4,
LAMA2, DARS2, SPRYD7, OR2D3, FAM217A, ACOT6, NRCAM, ZNF473, ZNF461, MGC34800, PLP2, FCHSD2, CNOT9, NADK, ERGIC1, FFAR4, RFPL4AL1, RFPL4A, IL10, HBS1L, INIP, SERPINH1, ABCD3, FAM9C, LCN8,
CCSER2, ATP6V1A, TMEM177, PEX2, SPINK8, USF3, THNSL1, TRPM2, HSPA1L, CAPNS1, DLX6, PNRC1, PIK3IP1, FAM228B, GNAO1, CDC20B, ASCL3, CIBAR1, GTF3C6, PMF1, GAL3ST4, UBXN11, SNORD21, PROM1, TMT1A,
TRIM38, ABCG1, MYO1G, MSANTD4, ARHGEF10, SERGEF, C12orf76, PLEKHM2, ABTB1, ATP6AP1, YKT6, DNAAF1, LOH12CR2, VAMP1, TBC1D4, ALG9, ST7, LRRC28, NELL2, SGSM3, SLC6A13, PPM1K, DGCR8, NCAPG2, STAT5A,
SLC22A23, KRTAP3-2, KRTAP3-3, SLX4, PTPA, ANKUB1, BAG6, PLEKHM1, SLC15A1, FEN1, CPOX, ASTL, CHST8, DPP3, C17orf75, PRRC1, SLC44A3, SLC10A4, ULK4, FAT1, KCNH5, BRWD1, LRRC14B, TNFRSF11A, TSTD1,
POMGNT1, CENPB, CCDC61, GALNT1, ANKRD18A, MEN1, PPIL4, VAV3, SOWAHB, KCNRG, MROH8, ZRANB3, KCNMA1, EEF1AKMT1, HIBADH, TPD52L3, TOMM40L, SYNPO, TMEM255A, TRPM7, MCU, ANKRD18B, PPID, MED18, SULT1E1,
ERI3, NIPA1, AOC1, ERN2, MTMR10, ENKD1, OGFOD3, SLC30A1, ANP32E, UBQLN1, FIG4, SEC13, COL28A1, GGH, HSF1, SLC39A2, MTFR2, ATP5F1C, CST9, POLR2H, SHISA4, ZNF830, IRX2, DST, EFCAB3,
PLA2G5, RIC8B, KCTD20, ENPP4, STARD10, CHEK2, XPNPEP3, RTKN2, TMEM171, DYM, TCP11L2, GPM6B, LSG1, UBD, COL18A1, LINC01620, MSMO1, OR4C3, ECRG4, SIRT3, STRADA, NDUFAF1, CALM2, OTOL1, XKRX,
SPON2, GLIS1, POP5, ZC3H7A, CHML, RGS9BP, ADARB2, SLC22A24, MIR1915HG, CMYA5, FCRL3, PLPPR5

Low expression (436):
RABAC1, H4C3, H4C12, H4C8, LRPAP1, JSRP1, TMEM47, USPL1, PPP3CB, SH2D4B, BUD31, INTS15, ZGPAT, MAP2K6, NLRP12, FTSJ1, PHGDH, MIDEAS, SPIN2A, SPIN1, U2AF1, DEK, PLD6, ASMTL, SPINT1,
FRYL, POLH, PPP1R27, MED31, SREK1, UNC50, ZFY, BCLAF3, BANP, SP3, ZNF610, RAD54B, PPP1R13L, TENT5A, NUP58, PDIA4, CHD1, MMP10, ANXA11, TMEM229A, CKMT1B, CKMT1A, INTS4, CHPF, RPL7,
DICER1, KIF2C, RABL6, FSAF1, LRRC69, BCL7A, ANAPC10, ANXA2, MTCL1, RFX1, TOPAZ1, DOCK1, AIRE, SNRNP200, OR51G1, TFEC, PNP, KBTBD7, TUBGCP6, FMC1-LUC7L2, REXO4, ZNF593, RHEB, ESYT1, POM121,
ANKRD55, PLEKHF2, CFAP46, WAC, RPL18, COL6A2, H1-1, GAB3, BRIX1, IMMP1LP2, DDX6, ASB13, REM1, LMCD1, KRT24, NCAPG, SMARCC1, ZNF638, EEF2, REL, PBK, TBC1D26, DRC9, CNMD, ITGB6,
SULT2B1, TIPE3, ZNF860, FTL, RABL3, PCDHB5, SYNE2, SH3D19, PARP16, FXYD6, HPF1, SGPL1, SCYL3, ELK3, ATP6AP2, ATP10D, WDR35, PDLIM1, SLC25A38, PLEKHA4, COPS9, SPATA33, METTL25B, MRPL30, NIFK,
MTR, PYHIN1, TNIP1, PRR5, C1D, GPR183, HJURP, ZNF227, CCNE2, FOXP1, CYSLTR2, FOXQ1, FAU, AFF2, SHANK2, SUCO, MYO5A, SPATS2L, TUSC1, NAF1, MINK1, GDF6, FER, RPL13A, WDPCP,
FAM227A, SH2D4A, GREM2, SACK1H, MYOG, PES1, UBE2D2, UBE2D3, UBE2D1, UBE2D4, COPS6, RBMS3, N4BP2L1, OR2T11, DNAH7, MXD1, GNG5, OBP2A, ZCCHC10, CDH3, RGPD1, SRSF5, HNRNPA0, DGKA, TMSB15B,
GPR160, WDR62, KIF3B, TMEM38A, RNF214, TMEM18, FOXP4, PLEKHA1, KIAA1958, FAM222A, HEPACAM2, MAGEA11, SRSF7, C1QTNF2, WNT10A, KLC3, RNF32, MAP1S, ATXN7, SHOC2, FAM199X, PSMD10, CALR, CLIC1, GRK2,
MICAL1, RFX3, MCF2L, GRM1, EIF4EBP1, SYK, HCK, FOXP2, TENM3, LARP4, FAM231A, FAM231C, GPR62, MARCHF2, RNF126, GCK, RGPD3, RGPD4, RGPD5, LINC01600, CDH4, TRNAU1AP, CDC7, REXO1L1P, ANK3,
ZNF350, CYB5D2, KDM6A, FTMT, FTH1, SPMIP10, ARID3A, CEP170B, LOC102724825, SCAF11, CIMAP3, AKAP1, PRKRIP1, LYAR, CGREF1, CD86, SMCHD1, CSRP2, CSRP1, CHUK, RP2, CCDC6, KRT9, ARMC5, MBLAC2,
NDFIP2, CDC25B, LIPK, PRICKLE3, LINC01558, TMPO, TP53I11, RBBP6, GALNT7, TBCB, AJM1, GRIK3, SH3YL1, AGGF1, C11orf24, PTGS1, ABL2, NFATC2, F5, RBL2, KCNT2, CTXN2, GPC5, STYXL2, ZNF333,
SHANK1, HOXA1, DCTPP1, XBP1, RPL18A, TACC3, ALKBH8, PADI3, LIX1, ICMT, NID2, RAB17, EFCAB12, AQP3, ENPEP, OTOP2, SASS6, TMEM51-AS2, TCOF1, CDH1, VNN3P, TSACC, NOL4L, MACO1, ALDH1A3,
SPMIP8, IL7R, NGRN, TUBB4B, NR2C2, KLK13, CERS6, GEMIN2, VSTM2L, TNN, TSPAN6, KIAA1549L, GPR152, CCR9, CCDC157, OAS2, CLDN5, UNC45A, CTBP2, PLCL2, ZNF248, MAP9, METTL15, RORA, CA14,
PTPN20, GCSAM, TBC1D2, BBS4, ABITRAM, ABRACL, ASB7, OPALIN, RAC3, KCNA2, H1-8, DIS3L2, AHRR, TNFRSF9, LYG2, ADD3, MICOS13, SOS1, HCAR3, HCAR2, CFAP157, H1-5, BCAR1, GRHL2, ALDH1L2,
RIPK1, SRPK3, GRM5, SCTR, VRK3, COL13A1, EHMT2, ZNF396, CHD7, NDEL1, LSM14B, HOOK2, ASXL3, MAPDA, ZNF286B, MRPS5, ARHGEF3, CA11, WT1, WDR46, PAPSS1, MANEA, ZNF185, CFAP92, CANX,
THAP7, JPH2, TJP3, ZNF574, FAM13B, PGLYRP4, ATOH7, LUZP2, TTLL7, CNNM4, MYO1B, PAG1, MYNN, GTF2H3, FAM9A, ACCS, NOP2, SLC75A1, NEUROG2, ABCC10, DNAH1, PFDN5, ZXDB, ZXDA, ZNF30,
IMPACT, CYP2U1, HYAL1, MCUB, ZC3H7B, CGN, CACNB1, SYT15, CEP164, PIWIL3, UGGT2, TASOR, FUT5, FUT6, FUT3, GALC, CD47, NOM1, GOLGA7, GOLGA7B, ZSCAN32, JUP, SLC6A6, SHROOM3, PLAU,
DMAP1, TSC22D4, CCDC158, PARS2, CCDC28B, FAM161A, ZNF682, PRICKLE2, OR51E1, DBNDD1, VCL
